Organism: Homo sapiens
Source: Harmonizome dataset DISEASES Text-mining Gene-Disease Association Evidence Scores
Set type: disease
Association: gene-disease associations from automated text-mining of biomedical literature
Measurement: association by text-mining

Genes (69):
- RCN3 (reticulocalbin 3)
- FAM86DP (family with sequence similarity 86 member D, pseudogene)
- EXT2 (exostosin glycosyltransferase 2)
- EXT1 (exostosin glycosyltransferase 1)
- YEATS2 (YEATS domain containing 2)
- PPFIBP1 (PPFIB scaffold protein 1)
- TDP1 (tyrosyl-DNA phosphodiesterase 1)
- PTHLH (parathyroid hormone like hormone)
- IDH1 (isocitrate dehydrogenase (NADP(+)) 1)
- IHH (Indian hedgehog signaling molecule)
- ANKS1B (ankyrin repeat and sterile alpha motif domain containing 1B)
- IDH2 (isocitrate dehydrogenase (NADP(+)) 2)
- TGFB3 (transforming growth factor beta 3)
- TRIO (trio Rho guanine nucleotide exchange factor)
- SPP1 (secreted phosphoprotein 1)
- PTH (parathyroid hormone)
- ACAN (aggrecan)
- KNL1 (kinetochore scaffold 1)
- PTH1R (parathyroid hormone 1 receptor)
- CALU (calumenin)
- CNMD (chondromodulin)
- HSP90AA1 (heat shock protein 90 alpha family class A member 1)
- ALPG (alkaline phosphatase, germ cell)
- ALPP (alkaline phosphatase, placental)
- ALPL (alkaline phosphatase, biomineralization associated)
- CA10 (carbonic anhydrase 10 (inactive))
- PRKG1 (protein kinase cGMP-dependent 1)
- ZP3 (zona pellucida glycoprotein 3)
- GALE (UDP-galactose-4-epimerase)
- ACVR2A (activin A receptor type 2A)
- FGFR3 (fibroblast growth factor receptor 3)
- DIO2 (iodothyronine deiodinase 2)
- ACP3 (acid phosphatase 3)
- ENO1 (enolase 1)
- MMP2 (matrix metallopeptidase 2)
- COL2A1 (collagen type II alpha 1 chain)
- BMP7 (bone morphogenetic protein 7)
- ELL (elongation factor for RNA polymerase II)
- POU5F1B (POU class 5 homeobox 1B)
- IGF1 (insulin like growth factor 1)
- FAXDC2 (fatty acid hydroxylase domain containing 2)
- TGFB1 (transforming growth factor beta 1)
- MATN3 (matrilin 3)
- VIT (vitrin)
- NECTIN1 (nectin cell adhesion molecule 1)
- NIPBL (NIPBL cohesin loading factor)
- IFITM2 (interferon induced transmembrane protein 2)
- CLTC (clathrin heavy chain)
- POU5F1 (POU class 5 homeobox 1)
- MTDH (metadherin)
- CSN1S1 (casein alpha s1)
- RUNX2 (RUNX family transcription factor 2)
- HSPA4 (heat shock protein family A (Hsp70) member 4)
- IBSP (integrin binding sialoprotein)
- CA8 (carbonic anhydrase 8 (inactive))
- UBE2K (ubiquitin conjugating enzyme E2 K)
- MMP11 (matrix metallopeptidase 11)
- TET2 (tet methylcytosine dioxygenase 2)
- MMP10 (matrix metallopeptidase 10)
- MMP9 (matrix metallopeptidase 9)
- EEF2 (eukaryotic translation elongation factor 2)
- LY96 (lymphocyte antigen 96)
- VDR (vitamin D receptor)
- RPS6 (ribosomal protein S6)
- BGN (biglycan)
- HIF1A (hypoxia inducible factor 1 subunit alpha)
- SPARC (secreted protein acidic and cysteine rich)
- GC (GC vitamin D binding protein)
- CALB1 (calbindin 1)

Gene list: ollier disease
A syndrome that is characterized by an asymmetric distribution of cartilagenous tumors, which may lead to skeletal deformities and limb-length discrepancy. This condition primarily affects the long bones and cartilage of the joints of the arms and legs, specifically the area where the shaft and head of a long bone meet. (Human Disease Ontology, DOID_4624)
